ventral thoracic disc
Drosophila melanogaster, FlyBase phenotype annotations (phenotypic class, or the anatomical structure affected)

Genes whose perturbation gives this phenotype (2):
- sgg (shaggy): sgg<M1-1> (somatic clone) PMID:9056781
- l(2)gl (lethal (2) giant larvae): l(2)gl<334> PMID:14657233
